# EBF1 (EBF transcription factor 1)

Organism: Homo sapiens
Source: ChEA3 tissue library, urinary
Content: genes co-expressed with the factor in samples of this tissue

Co-expressed genes (300):
ZEB2, PPP1R12A, RUNX1T1, MEF2C, NFIA, TNRC6C, GVINP1, PCDH17, PDE3A, MEIS2, ZEB1, SOX5, TXLNB, ITPR1, FLRT2, KMT2E, CD40LG, NHSL2, TRARG1, FILIP1L, NFIX, MYOCD, FCHSD2, CDH11, GAS7,
RBMS3, GDF10, PDS5B, TCF4, RGL1, CNOT4, CD180, CACNA1C, DMD, MESTP3, CALM2P2, EPC1, CPED1, LDB2, CEP295NL, ARID4A, PNRC1, SETBP1, KRT8P5, TMEM35A, DDR2, NTRK3, RP11-430C1.2, RGS7BP, NPM1P37,
ATP1B2, CCN5, VEGFD, TUBB8P6, PDZRN3, MEF2A, KLHDC8A, MTRNR2L10, LST1, RP11-57K17.1, CBFA2T3, RP5-972B16.2, GARRE1, EMSY, OLFML1, BRD10, ELMO1, NPM1P52, FBXL7, LA16C-3G11.7, CD300E, CD248, BMPR1AP1, OLA1P1, DNAJB1P1,
MBNL1, JMJD1C, PELI1, B3GNT2P1, FOXP1, NCOA1, RPL35P8, SMARCA2, POTEJ, SEPTIN7P7, NDUFB5P1, AC007677.2, LRRTM3, LRRC4C, HLA-U, RP11-548K12.2, VEZF1, CLIC4P1, AL138479.3, VEZF1P1, NPM1P43, BIRC8, IRAK1BP1, PPATP1, PLA2G7,
MTRNR2L6, SEPTIN7P8, RANP3, FLI1, AC073109.2, CTD-2179L22.1, MYL6P2, NFIB, POGLUT2P1, HDC, R3HDM2P2, RP11-395B20.2, PTMAP2, ARL2BPP2, RP11-416L21.2, LRCH1, RP11-12A20.7, HIF3A, NXPE4, RSBN1, XPOTP1, AC079248.1, MSNP1, LHFPL6, CACNG2,
THRA, RBMXP4, NUTF2P6, PAX5, PTMAP1, RP13-93L13.2, YWHAQP7, PTPRD, DYNLL1P3, FLT1P1, CDC27P2, OR7A17, CNN2P10, CSNK1A1L, CFL1P4, HNRNPH1P3, PHF21A, RP3-393P12.1, RPL7P11, CTC-512J14.7, SIK3, CTNNA1P1, RP11-615I2.3, CTA-714B7.4, CALM2P3,
CACNG3, RP11-157J24.1, RP4-663N10.2, ACTG1P21, RP11-93O17.1, MYL6P5, WASF4P, HNRNPA1P18, HNRNPA1P43, TGFB3, ZNF106, HNRNPA3P15, EPC2, SORBS1, PIK3CG, MYOM1, NPM1P6, FMNL3, ACTBP11, H3-5, RP1-28C20.1, TREML2, RP11-314A15.2, SLITRK2, CYCSP38,
RP11-574M7.2, PRR13P4, ST6GAL2, ANP32BP3, PTPN2P2, RNF19BPY, ACTG1P17, RP11-641A6.5, DOCK10, RBMY2FP, AL596220.1, AC005795.1, ANP32BP1, RP11-23F23.3, RP1-22N22.1, APBB2, FAM180B, SDC4P, RP11-572M11.2, RP3-432I18.1, HSP90B2P, RP11-368M16.6, NPM1P49, AC009413.2, ISLR,
UBBP1, HNRNPCP10, AC069368.3, HNRNPA3P2, RP11-553L6.3, BTNL8, RP11-379K17.2, CTD-3018O17.6, AC005077.7, RP11-492I2.1, IGF1, AC079150.2, RP11-164H5.1, CDV3P1, TMEFF2, RALGAPA1, TUBBP8, SMARCE1P5, SERBP1P6, RPS8P3, BNC2, BTBD19, HMGN2P22, IKZF4, RAP1AP,
RP11-172C16.4, ANKRD44, RP11-219G17.6, RP11-384B12.2, CTD-2315A10.1, IL16, RP11-446E9.1, FASLG, HSP90AB7P, RP11-759L5.2, BRWD1P1, HMGA1P6, KAT6A, PRPF38AP1, DHX9P1, PTP4A1P2, RP11-313E4.1, BRAFP1, UBE2HP1, SERPINH1P1, RP11-158N24.1, AC002056.3, PPP1R2P5, RP11-676M6.1, SCML4,
PCOLCE, MFAP4, RP11-30M20.1, NUCKS1P1, RP11-1217F2.1, RP11-161H23.10, PPP3CB, RP3-323K23.3, THAP12P9, LDB3, HDAC4, RPL36AP6, AC004899.3, RPL7L1P12, PROS2P, HNRNPA1P64, RPS4XP17, RP11-157L3.11, IL5RA, MEIS1, KRT18P43, RP11-529G21.3, POTEKP, RP11-329A14.2, NECTIN4-AS1,
SPARCL1, FKBP1C, DNAJA1P3, RAP1BP1, UBBP3, RPL21P13, EEF1B2P6, AC006028.11, CLIC4P3, SGCD, HNRNPA3P1, SEPTIN4, RP11-154D3.1, RP11-538P18.1, ACTBL2, HNRNPH1P2, CAP1P2, DDX10P2, AC104076.2, HSP90AA6P, RP11-350J20.9, DNAJA1P5, AC018442.1, IRAG1, HIPK1
